Organism: Homo sapiens
Source: Harmonizome dataset GO Biological Process Annotations 2015
Set type: biological process

Genes (96):
- ACTN2 (actinin alpha 2)
- ADCYAP1 (adenylate cyclase activating polypeptide 1)
- ADORA1 (adenosine A1 receptor)
- ADRA2A (adrenoceptor alpha 2A)
- AGTR2 (angiotensin II receptor type 2)
- AKT1 (AKT serine/threonine kinase 1)
- AKT2 (AKT serine/threonine kinase 2)
- ANK3 (ankyrin 3)
- ANO9 (anoctamin 9)
- ATF4 (activating transcription factor 4)
- ATP1A2 (ATPase Na+/K+ transporting subunit alpha 2)
- BCL2 (BCL2 apoptosis regulator)
- BEST3 (bestrophin 3)
- C5 (complement C5)
- CAB39 (calcium binding protein 39)
- CABP1 (calcium binding protein 1)
- CAMK2D (calcium/calmodulin dependent protein kinase II delta)
- CASQ2 (calsequestrin 2)
- CAV1 (caveolin 1)
- CAV3 (caveolin 3)
- CLIC2 (CLIC family member 2)
- CNR1 (cannabinoid receptor 1)
- COMMD1 (copper metabolism domain containing 1)
- CRBN (cereblon)
- CRHR1 (corticotropin releasing hormone receptor 1)
- CYP4F2 (cytochrome P450 family 4 subfamily F member 2)
- DRD2 (dopamine receptor D2)
- DRD3 (dopamine receptor D3)
- DRD4 (dopamine receptor D4)
- EPO (erythropoietin)
- FCRL5 (Fc receptor like 5)
- FGF12 (fibroblast growth factor 12)
- FKBP1A (FKBP prolyl isomerase 1A)
- FKBP1B (FKBP prolyl isomerase 1B)
- GNAO1 (G protein subunit alpha o1)
- GNB5 (G protein subunit beta 5)
- GPM6B (glycoprotein M6B)
- GRM7 (glutamate metabotropic receptor 7)
- GSTM2 (glutathione S-transferase mu 2)
- GSTO1 (glutathione S-transferase omega 1)
- HCRT (hypocretin neuropeptide precursor)
- HRH3 (histamine receptor H3)
- HTR1B (5-hydroxytryptamine receptor 1B)
- HTR2A (5-hydroxytryptamine receptor 2A)
- HTR6 (5-hydroxytryptamine receptor 6)
- ICAM1 (intercellular adhesion molecule 1)
- IL1RN (interleukin 1 receptor antagonist)
- INPP5K (inositol polyphosphate-5-phosphatase K)
- IRS2 (insulin receptor substrate 2)
- KCNA5 (potassium voltage-gated channel subfamily A member 5)
- KCNE5 (potassium voltage-gated channel subfamily E regulatory subunit 5)
- KCNH2 (potassium voltage-gated channel subfamily H member 2)
- KCNRG (potassium channel regulator)
- KEL (Kell metallo-endopeptidase (Kell blood group))
- LEP (leptin)
- LILRB1 (leukocyte immunoglobulin like receptor B1)
- MAOB (monoamine oxidase B)
- MMP9 (matrix metallopeptidase 9)
- NEDD4 (NEDD4 E3 ubiquitin protein ligase)
- NEDD4L (NEDD4 like E3 ubiquitin protein ligase)
- NHERF1 (NHERF family PDZ scaffold protein 1)
- NOS1 (nitric oxide synthase 1)
- NOS3 (nitric oxide synthase 3)
- NPY5R (neuropeptide Y receptor Y5)
- OXSR1 (oxidative stress responsive kinase 1)
- PACSIN3 (protein kinase C and casein kinase substrate in neurons 3)
- PIK3C2A (phosphatidylinositol-4-phosphate 3-kinase catalytic subunit type 2 alpha)
- PKD2 (polycystin 2, transient receptor potential cation channel)
- PLA2R1 (phospholipase A2 receptor 1)
- PLN (phospholamban)
- PPIF (peptidylprolyl isomerase F)
- PRKCE (protein kinase C epsilon)
- PTGS2 (prostaglandin-endoperoxide synthase 2)
- PTK2B (protein tyrosine kinase 2 beta)
- PXK (PX domain containing serine/threonine kinase like)
- RNF207 (ring finger protein 207)
- SEMG1 (semenogelin 1)
- SERPINE2 (serpin family E member 2)
- SFRP4 (secreted frizzled related protein 4)
- SLC30A1 (solute carrier family 30 member 1)
- SLN (sarcolipin)
- SNCA (synuclein alpha)
- SPINK1 (serine peptidase inhibitor Kazal type 1)
- SRI (sorcin)
- STC1 (stanniocalcin 1)
- STK39 (serine/threonine kinase 39)
- TCAF2 (TRPM8 channel associated factor 2)
- TGFB1 (transforming growth factor beta 1)
- THBS1 (thrombospondin 1)
- TLR9 (toll like receptor 9)
- TNF (tumor necrosis factor)
- TRDN (triadin)
- TRH (thyrotropin releasing hormone)
- TRIM27 (tripartite motif containing 27)
- TWIST1 (twist family bHLH transcription factor 1)
- VIP (vasoactive intestinal peptide)

Gene set: negative regulation of ion transport
Any process that stops, prevents, or reduces the frequency, rate or extent of the directed movement of charged atoms or small charged molecules into, out of or within a cell, or between cells, by means of some agent such as a transporter or pore. (Gene Ontology, GO_0043271)
Link: http://amigo.geneontology.org/amigo/term/GO:0043271
